Organism: Homo sapiens
Source: DisGeNET, all sources
Class: Finding

Score 0.3 or more (82):
- ADRA2A (adrenoceptor alpha 2A)
- AKT1 (AKT serine/threonine kinase 1)
- ALB (albumin)
- BDNF (brain derived neurotrophic factor)
- CHD2 (chromodomain helicase DNA binding protein 2)
- CHRM1 (cholinergic receptor muscarinic 1)
- CHRM2 (cholinergic receptor muscarinic 2)
- DDX3X (DEAD-box helicase 3 X-linked)
- DNM1 (dynamin 1)
- DYRK1A (dual specificity tyrosine phosphorylation regulated kinase 1A)
- EEF1A2 (eukaryotic translation elongation factor 1 alpha 2)
- ERN1 (endoplasmic reticulum to nucleus signaling 1)
- FOXG1 (forkhead box G1)
- FLNA (filamin A)
- FOLR1 (folate receptor alpha)
- FOS (Fos proto-oncogene, AP-1 transcription factor subunit)
- FOSB (FosB proto-oncogene, AP-1 transcription factor subunit)
- GABRB2 (gamma-aminobutyric acid type A receptor subunit beta2)
- GABRB3 (gamma-aminobutyric acid type A receptor subunit beta3)
- GFAP (glial fibrillary acidic protein)
- GNAO1 (G protein subunit alpha o1)
- GPX1 (glutathione peroxidase 1)
- GRIN2A (glutamate ionotropic receptor NMDA type subunit 2A)
- GRIN2B (glutamate ionotropic receptor NMDA type subunit 2B)
- GRM1 (glutamate metabotropic receptor 1)
- HNRNPU (heterogeneous nuclear ribonucleoprotein U)
- ILK (integrin linked kinase)
- KCNH1 (potassium voltage-gated channel subfamily H member 1)
- KCNQ2 (potassium voltage-gated channel subfamily Q member 2)
- MECP2 (methyl-CpG binding protein 2)
- MEF2C (myocyte enhancer factor 2C)
- NPY (neuropeptide Y)
- NPY2R (neuropeptide Y receptor Y2)
- OPRD1 (opioid receptor delta 1)
- OPRM1 (opioid receptor mu 1)
- P2RX4 (purinergic receptor P2X 4)
- ABCB1 (ATP binding cassette subfamily B member 1)
- POLG (DNA polymerase gamma, catalytic subunit)
- POMC (proopiomelanocortin)
- PURA (purine rich element binding protein A)
- SCN1A (sodium voltage-gated channel alpha subunit 1)
- SCN2A (sodium voltage-gated channel alpha subunit 2)
- SCN8A (sodium voltage-gated channel alpha subunit 8)
- SELENOW (selenoprotein W)
- SLC1A1 (solute carrier family 1 member 1)
- SLC1A2 (solute carrier family 1 member 2)
- SLC1A3 (solute carrier family 1 member 3)
- SLC6A1 (solute carrier family 6 member 1)
- SLC12A2 (solute carrier family 12 member 2)
- SNAP25 (synaptosome associated protein 25)
- CDKL5 (cyclin dependent kinase like 5)
- STXBP1 (syntaxin binding protein 1)
- TGFB1 (transforming growth factor beta 1)
- TSC1 (TSC complex subunit 1)
- TSC2 (TSC complex subunit 2)
- TXNRD1 (thioredoxin reductase 1)
- UBE3A (ubiquitin protein ligase E3A)
- VDAC1 (voltage dependent anion channel 1)
- VDAC2 (voltage dependent anion channel 2)
- SMC1A (structural maintenance of chromosomes 1A)
- SPARCL1 (SPARC like 1)
- KCNAB2 (potassium voltage-gated channel subfamily A regulatory beta subunit 2)
- SYNGAP1 (synaptic Ras GTPase activating protein 1)
- CERT1 (ceramide transporter 1)
- STAMBP (STAM binding protein)
- WDR45 (WD repeat domain 45)
- P2RX2 (purinergic receptor P2X 2)
- IQSEC2 (IQ motif and Sec7 domain ArfGEF 2)
- CNTNAP2 (contactin associated protein 2)
- AUTS2 (activator of transcription and developmental regulator AUTS2)
- ANKRD11 (ankyrin repeat domain 11)
- SLC4A10 (solute carrier family 4 member 10)
- SLC12A5 (solute carrier family 12 member 5)
- ARID1B (AT-rich interaction domain 1B)
- PCDH19 (protocadherin 19)
- ALG13 (ALG13 UDP-N-acetylglucosaminyltransferase subunit)
- L2HGDH (L-2-hydroxyglutarate dehydrogenase)
- ASXL3 (ASXL transcriptional regulator 3)
- STX1B (syntaxin 1B)
- RAB39B (RAB39B, member RAS oncogene family)
- NEXMIF (neurite extension and migration factor)
- HCN1 (hyperpolarization activated cyclic nucleotide gated potassium channel 1)

Score 0.1 to 0.3 (1):
SLCO1A2

Disease: Aura
UMLS: C0236018
